Organism: Homo sapiens
Source: DSigDB
Evidence: ChEMBL activity

Targets (1):
- ALB (albumin)

Compound: Epigallocatechin
